Gene set: BMS-690514
Species: Homo sapiens
Database: Harmonizome dataset DGIdb Drug Targets 2026
Link: https://dgidb.org/results?searchType=drug&searchTerms=BMS-690514
Set type: drug
Association: protein-drug associations by data aggregation and curation
Measurement: association by data aggregation

Genes (7):
KDR, ERBB4, EGFR, ERBB2, FLT4, FLT1, FLT3
